Set: RNA helicase activity (GO:0003724)
Species: Caenorhabditis elegans
Database: WormEnrichr library Coexpression Predicted GO Molecular Function 2018
Set type: genes predicted for the term from their co-expression with genes already linked to it

Genes (200):
nprt-1, wrn-1, aars-2, tat-3, tbcd-1, mdt-17, sel-5, nte-1, cyh-1, egg-5, puf-8, chs-1, dna-2, mut-7, drp-1, cye-1, klp-15, zyg-12, cec-10, mct-5, kin-4, cept-2, ptc-1, ima-1, xpd-1,
puf-3, met-2, wago-1, larp-1, pgap-1, rga-3, msh-2, lin-41, tsn-1, rpn-2, npp-7, sin-3, par-3, cars-1, imb-2, cyk-3, cdk-2, vha-7, atm-1, dog-1, mrp-7, usp28, fbf-1, rskn-1, wee-1.3,
taf-6.2, arid-1, hira-1, tim-1, kca-1, dis-3, sart-3, ocrl-1, Y54E10A.11, cmtr-1, vbh-1, gmps-1, eif-3.C, pifk-1A, nmy-2, sep-1, luc-7L3, parp-1, cra-1, apc-17, perm-1, zyg-8, rcor-1, uba-2, K12D12.5,
R06F6.8, gcn-2, cul-3, zfr-1, ubr-1, nfx-1, clh-5, Y57A10A.31, ima-2, dhc-1, natc-1, ppw-1, depd-5, pms-2, rpn-1, emb-4, npp-9, sdha-2, him-1, T05H10.1, ama-1, apc-1, fbf-2, lex-1, clk-2,
cdc-48.2, such-1, chl-1, ani-2, cpb-3, psme-4, par-4, F23H11.2, tbc-2, eel-1, ears-1, glh-2, cgh-1, pole-1, erfa-3, gpa-16, hsp-90, ppfr-4, npp-10, qns-1, glp-1, icp-1, parg-1, pold-1, rnp-8,
fcho-1, rrf-3, gld-4, uba-1, ythc-2, trr-1, pod-1, math-33, klp-18, W06E11.1, marc-6, let-716, disl-2, polq-1, msh-6, K02F3.12, mct-2, xpc-1, msh-5, skih-2, orc-1, him-6, prg-1, C27D9.1, ced-3,
glh-1, imb-3, cdc-48.1, tars-1, fkb-6, athp-2, xpo-3, ani-1, scc-3, dro-1, hsp-1, rtel-1, egg-4, K04C2.2, gtbp-1, gla-3, tcc-1, alkb-8, ufd-3, pgl-3, xpb-1, atl-1, klp-19, T16G12.6, npp-14,
xpf-1, glh-3, prde-1, cpb-1, scc-1, vps-54, egl-45, pgl-1, sinh-1, ife-3, sftb-1, ego-1, znfx-1, Y48C3A.20, mre-11, smgl-2, zyg-9, gld-1, csr-1, vps-35, mex-1, rga-4, rme-2, taf-2, mrp-4
